Structure: ABplppapp
Species: Caenorhabditis elegans
Database: Alliance of Genome Resources curated wild-type expression
Description: embryonic cell
Identifier: WBbt:0006356
Parent terms: is a embryonic cell

Genes expressed here (5):
- cnd-1 (Neurogenic differentiation factor 1): (Nematoda Life Stage, in situ reporter) PMID:18587405; (Nematoda Life Stage, in situ reporter) PMID:10976055
- egl-18 (Putative transcription factor egl-18): (Nematoda Life Stage, in situ reporter) PMID:11532911
- elt-6 (Transcription factor elt-6): (Nematoda Life Stage, in situ reporter) PMID:11532911
- hlh-2 (Helix-loop-helix protein hlh-2): (Nematoda Life Stage, immunohistochemistry) PMID:9187144
- ten-1 (EGF-like domain-containing protein;Teneurin-1;Tox-GHH domain-containing protein): (Nematoda Life Stage, in situ reporter) PMID:15936327
